skin epidermis development
Homo sapiens, Gene Ontology annotations

The process whose specific outcome is the progression of the skin epidermis over time, from its formation to the mature structure.

Identifier: GO:0098773
Parent terms: is a epidermis development; is a epithelium development; part of skin development
Child terms with annotated genes: hair follicle development (32); limb epidermis development (1); establishment of skin barrier (28)
Aspect: biological process
Evidence codes: IDA direct assay; IEA electronic annotation; ISS sequence or structural similarity

Genes annotated directly (6):
- CFAP100 (cilia and flagella associated protein 100): involved in, ISS
- DLL1 (delta like canonical Notch ligand 1): involved in, ISS; IEA
- GATA6 (GATA binding protein 6): involved in, IDA PMID:33082341
- GBA1 (glucosylceramidase beta 1): involved in, IEA
- NFKBIZ (NFKB inhibitor zeta): involved in, IEA
- SLC39A7 (solute carrier family 39 member 7): involved in, IEA

Further genes annotated to more specific terms (57):
FZD3, RHBDF2, ALOXE3, KRT17, CLDN4, ATP7A, KLF4, GLI2, KDF1, KRT27, PLEC, ALOX12B, TGM3, KRT71, ALOX12, FOXI3, CDH3, KRT84, FLG, TGFB2, FLG2, SOX9, HDAC2, FUZ, CYSRT1,
LOC112267897, GNAS, INHBA, LSR, ELOVL1, GRHL3, TMEM79, KRT28, DSG1, DSC1, APCDD1, CLDN1, HDAC3, PLA2G10, HRNR, FA2H, KRT25, FGFR2, HDAC1, KRT16, ABCA12, PDGFA, SFN, DLX3, TP63,
UGCG, FOXE1, BCL2, ALX4, IL18, WNT10A, NSUN2
